Organism: Mus musculus
Source: Mouse Genome Informatics, Mammalian Phenotype annotations of single-gene genotypes

Genes whose perturbation gives this phenotype (7):
- Nrl (neural retina leucine zipper gene): Nrl<tm1.1(Thrb)Df>/Nrl<tm1.1(Thrb)Df> PMID:21813673
- Prph2 (peripherin 2): Prph2<Rd2>/Prph2<Rd2> PMID:705766
- Pde6b (phosphodiesterase 6B, cGMP, rod receptor, beta polypeptide): Pde6b<rd1>/Pde6b<rd1> PMID:16576828
- Rorb (RAR-related orphan receptor beta): Rorb<tm1Mba>/Rorb<tm1Mba> PMID:25296752
- Mitf (melanogenesis associated transcription factor): Mitf<mi-vit>/Mitf<mi-vit> PMID:8631625
- Rd3 (retinal degeneration 3): Rd3<rd3>/Rd3<rd3> PMID:8486383
- Bsg (basigin): Bsg<tm1Tmu>/Bsg<tm1Tmu> PMID:10967074

Phenotype: absent retina rod cells
absence of one of the photoreceptor cell types of the vertebrate retina, in which the photopigment is in stacks of membranous disks separate from the outer cell membrane
Identifier: MP:0008454
Synonyms: absent retinal rod cells
Parent terms: is a decreased retina rod cell number
